CCNT1 (Homo sapiens): relations recorded in MSigDB transcription factor motif sets

CCNT1 has its expression controlled by E2F1; E2F4; E4F1; ELK1; LEF1; RB1; TFDP1; TFDP2.